Organism: Mus musculus
Source: miEAA, GO Annotations indirect mature

microRNAs (5):
mmu-miR-384-3p, mmu-miR-301b-3p, mmu-miR-340-5p, mmu-miR-17-5p, mmu-miR-9-5p

microRNA set: histone decrotonylase activity (GO:0160009)
